Relations of Homo sapiens SNTG2 in curated interaction databases, through Pathway Commons

SNTG2 interacts with ADGRB1 (BioGRID) [PMID 23782696]; BET1 (BioGRID) [PMID 27404360]; CTNNAL1 (IntAct/BioGRID) [PMID 28514442, 33961781]; DMD (IntAct/BioGRID/HPRD) [PMID 10747910, 28514442, 33961781]; DTNA (IntAct/BioGRID/HPRD) [PMID 10747910, 28514442, 33961781]; DTNB (IntAct/BioGRID/HPRD) [PMID 10747910, 25416956, 28514442, 32296183, 33961781]; EPSTI1 (IntAct/BioGRID) [PMID 28514442, 33961781]; GOSR1 (BioGRID) [PMID 27404360]; HACE1 (BioGRID) [PMID 27404360]; HNRNPL (BioGRID) [PMID 28611215]; KRT18 (IntAct/BioGRID) [PMID 30021884]; MIPOL1 (IntAct/BioGRID) [PMID 32296183]; MPP3 (BioGRID) [PMID 25416956]; NSFL1C (BioGRID) [PMID 27404360]; PALS1 (IntAct/BioGRID) [PMID 32296183]; RNF31 (IntAct/BioGRID) [PMID 28514442, 33961781]; RPS6KA1 (BioGRID) [PMID 30726710]; SCN5A (IntAct/HPRD) [PMID 12429735]; SELENOS (BioGRID) [PMID 25008318]; SNTA1 (IntAct/BioGRID) [PMID 28514442, 33961781]; SNTB1 (IntAct/BioGRID) [PMID 28514442, 33961781]; SNTB2 (IntAct/BioGRID) [PMID 28514442, 33961781]; UTRN (IntAct/BioGRID) [PMID 28514442, 33961781]; VCPIP1 (BioGRID) [PMID 27404360].